Organism: Xenopus laevis
Source: Alliance of Genome Resources disease annotations
Evidence codes: IEA electronic annotation

Associated genes (2):
- th.L (tyrosine hydroxylase L homeolog): implicated via orthology, IEA based on TH (Hsa)
- th.S (tyrosine hydroxylase S homeolog): implicated via orthology, IEA based on TH (Hsa)

Disease: autosomal recessive Segawa syndrome
A dystonia that is characterized by onset in infancy of dopa-responsive dystonia and that has material basis in homozygous or compound heterozygous mutation in the tyrosine hydroxylase gene (TH) on chromosome 11p15.
Identifier: DOID:0051059
Synonyms: autosomal recessive DOPA-responsive dystonia; Dystonia, Dopa-Responsive, With Or Without Hyperphenylalaninemia, Autosomal Recessive; infantile parkinsonism, autosomal recessive; Segawa Syndrome, Autosomal Recessive; TH-deficient dopa-responsive dystonia; TH-deficient DRD
Parent terms: is a autosomal recessive disease; is a dystonia
